Organism: Homo sapiens
Source: ChEA3 tissue library, adipose
Content: genes co-expressed with the factor in samples of this tissue

Co-expressed genes (300):
MORN3, KLHL33, LRAT, GCNT3, CTD-2521M24.4, TMEM105, ZBTB8A, TMEM266, ZNF273, SLC52A1, TRMT9B, RPS6KA5, ZNF791, RP11-44M6.3, KIF6, CA5A, AC012454.4, HELB, SH2D3A, UTS2B, SPIB, ZNF554, PSG2, ATP6V0A2, LRRC74B,
RP11-270M14.1, ZNF321P, OLA1P3, RPL3L, SLC35E3, SLC27A5, CDKL5, HTN1, KLK10, TBC1D32, ATXN3, CYSLTR1, FSIP2, TPH1, ABCB5, ASTN2, ZNF483, ZBTB8B, SPIRE2, TTC22, RP1-296G17.3, C17orf75, USP8, GYG2P1, BEND2,
SULT1B1, ARK2C, RP11-10O17.1, ONECUT3, KCNJ6, KPNA5, ZBTB25, KIR3DX1, SHISA9, ARHGEF9, PXYLP1, RP11-15G8.1, ADAMTSL3, CFAP54, ORC4, OPHN1, CCNB3P1, TMEM182, EYA3, TBC1D8B, C4orf36, XKR4, SAG, ZKSCAN3, ZNF556,
MIPOL1, ASB3, PACRGL, HAMP, CEP43, MYH7B, TSPAN10, CATSPER2, FBXL20, MTCO1P1, GSTO2, CEACAM22P, MKRN9P, ORC6, MAB21L3, ZNF713, CACNG8, ATP9B, PCSK5, ZNF492, CCDC150, ODF2L, TMEM239, LRRK1, ZNF665,
FBXO36, BLOC1S6, HHLA2, HHLA1, ZNF674, TMEM45A, PCDH11Y, MEIOC, GOLGA6L22, L2HGDH, FRK, RBM22P2, FAM241A, TMEM212, ZNF620, ACBD7, PARP15, RNFT2, RP11-231P20.2, MORC4, AL023806.1, RP5-1000K24.2, HLA-DQA1, SPC25, ABHD12B,
SKA1, CRX, SLCO1A2, XKR9, ZNF585B, PCDH15, KCNJ15, HRG, SGSM1, ATP1A4, KIAA1328, RPAP2, NSRP1, ZNF891, LRTOMT, ELOCP33, BCL2L15, RASEF, TMEM116, ZNF519, PCDH11X, TEX9, POU2AF1, RP11-624J6.2, PRSS27,
RP11-44F14.1, HYKK, RSKR, OR7E94P, OR4A14P, FAM228B, GABRP, NEDD4, PCDHGA6, NOS1, CFAP97D1, CLNK, SULT2A1, CLIP1, ZNF470, FTO, CTC-539A10.7, TRIM73, MAS1, LRRC57, SCGB3A2, CYP3A5, CA14, ZNF766, CFAP74,
CCDC125, OR7D2, RIMS2, PHACTR4, MROH7, DCDC1, CFAP251, ZNF490, GSG1, LCA5L, ANKRD36BP2, NIBAN3, GPR82, CYB5R5, ZYG11A, ZNF562, RBFOX3, PCDHA9, AICDA, GPR83, HNRNPA1P54, PTGES3L, ADGRF1, AL354828.1, C12orf76,
DLGAP1, SLC13A5, IDO2, CALB1, HERC2P8, CTCFL, MTND5P19, WDPCP, FAM47E, C13orf42, HERC2P5, PGM5P2, ZNF716, SFTPB, KCNA7, IYD, CACNA1D, AC110926.4, CECR2, REXO1L1P, MYT1L, MDS2, FUT3, RP11-169L17.3, ADAM3A,
CACNA1E, PCDHA10, CYP8B1, ZNF506, MIR9-1HG, SLC6A20, TNFRSF9, CASP14, HMGB1P39, RHBG, TCF23, VSIG1, RP11-153M7.3, HAP1, CFAP92, DRC8, ZC3H11D, AGBL1, MGAT4C, ZNF793, ZC3H12D, SLC36A2, DAND5, KLRD1, FAM124A,
RP11-240B13.2, SFI1, SFT2D2, ZDHHC14, CYP2B6, STK33, LIN28A, GEMIN6, KIN, CTC-479C5.12, MCF2L2, SLC26A8, RPS6P20, GOSR1, DNAL1, NR6A1, PNPT1, SLC19A4P, CHST12, ZNF431, VWA3B, RP11-331G2.6, TERB1, ZNF200, SLC9A4,
SPEF2, RP1-34L19.1, MAST1, UNC80, HYPK, HTN3, KYNU, RP11-566K19.12, CDC20B, P2RX5-TAX1BP3, AL356289.1, NADSYN1, C5AR2, MTND5P32, IZUMO2, ZNF774, LINC02898, LRP2BP, NCMAP, AFG2A, MOBP, MED15P9, ZNF558, AC016712.1, GABPB2

Transcription factor: ZC3H8 (zinc finger CCCH-type containing 8)
